Transcription factor: Runx1 (runt related transcription factor 1) (part 6 of 9)
Species: Mus musculus
Database: UniBind robust binding sites
Method: ChIP-seq peaks with a well-placed motif match, within 1000 bases of a transcription start site; from most of the collection's experiments

Genes with a site, most supported first, continued:
Kcnc3, ENSMUSG00000109491, Tbc1d17, Kash5, Slc6a21, Ppfia3, Mtag2, Kcna7, ENSMUSG00000076036, Tulp2, Fut2b, Emp3, ENSMUSG00000109673, Kcnj11, Tph1, Mrgpra6, Peg12, Gm32633, Snrpa1, Lrrc28, Fam169b, Arrdc4, Mctp2, Acan, Gm26633,
Fanci, Homer2, Gm10160, Ctxnd1, ENSMUSG00000092429, Nox4, Gm44996, Gm44860, Ddias, Prcp, Gm44633, Gab2, Dgat2, ENSMUSG00000109002, Relt, ENSMUSG00000110195, Dnhd1, Dchs1, Ppfibp2, Stk33, 1700095J03Rik, Snora3, Akip1, Tmem9b, 4930431P19Rik,
ENSMUSG00000089306, Gm45515, Rassf10, Bmal1, Gm45153, Syt17, Tmc5, Vps35l, Uqcrc2, Gm45112, Pdzd9, ENSMUSG00000108935, Gm27991, Cog7, Gm44987, Dctn5, Palb2, Plk1, ENSMUSG00000086942, Cacng3, Katnip, Gtf3c1, Gsg1l, Tlcd3b, Doc2a,
Dctpp1, Phkg2, Gm28198, Gm39090, Trim72, ENSMUSG00000087530, ENSMUSG00000108696, Gm22809, ENSMUSG00000108531, Armc5, Acadsb, Ikzf5, Hmx2, ENSMUSG00000097595, Ctbp2, Fank1, Ebf3, Nkx6-2, Or13a18, Ifitm1, Eps8l2, Gm4553, ENSMUSG00000089731, Igf2os, Phlda2,
Fgf4, Camsap3, Evi5l, Tnfsf13b, ENSMUSG00000109291, Gm44956, Col4a1, Col4a2, Rab20, ENSMUSG00000096957, Gm15347, Mcf2l, Gm15349, Adprhl1, Upf3a, Gm37844, ENSMUSG00000095766, Nek5, Mrps31, Vdac3, Polb, Gm45411, Adrb3, Rnf122, Mak16,
Gm26978, Dctn6, ENSMUSG00000109773, Mfhas1, Zdhhc2, Slc7a2, Pdgfrl, Irf2, Gm16675, Stox2, Gm34099, Aadat, Gm16178, Palld, Gm19170, Csgalnact1, ENSMUSG00000110594, Zfp930, Rfxank, Tmem161a, Ifi30, ENSMUSG00000110575, Abhd8, Plvap, Bst2,
B3gnt3, Fam32a, ENSMUSG00000083922, Anapc10, Abce1, Smarca5, Rnf150, Gipc1, Junb, Tnpo2, ENSMUSG00000110386, Heatr3, Mir7071, ENSMUSG00000062704, Snx20, Aktip, ENSMUSG00000046413, Mmp2, Lpcat2, Gm45774, Cpne2, Ciapin1, Coq9, Ccdc102a, ENSMUSG00000110661,
Bean1, Cmtm3, Phaf1, Nol3, Carmil2, Nrn1l, Has3, Rpl10-ps2, Sntb2, Zfhx3, Atxn1l, Hydin, ENSMUSG00000097409, Ddx19a, Aars1, Tmem231, Dynlrb2, Gm20694, Cibar2, Gins2, ENSMUSG00000097773, Gm18709, Spata2l, Tubb3, Def8,
Gm16237, Map10, Cwf19l2, Gucy1a2, Casp1, Mmp8, Ccdc82, Fut4, 1700012B09Rik, Zfp266, Carm1, Plppr2, ENSMUSG00000110759, Tbx20, Gm30313, Glb1l2, Adamts15, Adamts8, Barx2, Gm27201, Foxred1, Cdon, Slc37a2, Gm48081, Scn3b,
Gm48127, Gm48129, ENSMUSG00000093745, Tlcd5, Gm30373, C1qtnf5, Gm10686, Nlrx1, Gm24166, Ube4a, Cd3e, Il10ra, Rexo2, Dixdc1, Btg4, Elmod1, Chrna3, Gm47175, Cplx3, Islr2, Stoml1, Adpgk, Hexa, Gm20275, ENSMUSG00000095956,
Gm19208, Rplp1, Pias1, Aagab, Iqch, Tipin, Igdcc3, ENSMUSG00000095892, Kbtbd13, Zfp609, Mir3109, Aqp9, Myzap, ENSMUSG00000104432, Gm27231, Pygo1, Scg3, Gm47430, ENSMUSG00000099016, Nt5e, Plscr1, Gm29395, U2surp, Gm28424, Pcolce2,
Gm16127, Rnf7, ENSMUSG00000101615, Ryk, Tmem108, Mrpl3, Nudt16, Col6a5, Gm28111, Mapkapk3, Cacna2d2, Gnai2, Apeh, Gpx1, P4htm, Gm7628, Nbeal2, Pth1r, Als2cl, Tmie, Gm10030, Trank1, ENSMUSG00000089718, Cmtm8, Gm27002,
Gm4668, D730003K21Rik, Eomes, Acaa1b, ENSMUSG00000082356, Gm17157, Trak1, Vipr1, Gm47126, Cxcr6, Porcn, Ftsj1, B630019K06Rik, Gm5124, Akap17b, Cul4b, Stag2, Aifm1, Hprt1, Mir351, Mir503hg, Rtl8a, Tmem185a, Pnck, Arhgap4,
Tafazzin, Dnase1l1, G6pdx, Tmem47, Gm23454, Zfx, Eif2s3x, Arhgef9, Med12, Fgf16, P2ry10, Zmat1, Bhlhb9, Prps1, Col4a5, Maged2, Kantr, Txlng, Gm15207, Ca5b, Mid1, ENSMUSG00000086695, Rgs20, Npbwr1, Mybl1,
Prex2, Msc, ENSMUSG00000054493, Kcnb2, 4930444P10Rik, Pi15, Sdhaf4, ENSMUSG00000102495, Lmbrd1, ENSMUSG00000102093, Cfc1, Amer3, ENSMUSG00000045815, Gm37335, Uggt1, ENSMUSG00000087589, Cracdl, Gm16151, Lonrf2, ENSMUSG00000097083, ENSMUSG00000097063, Gpr45, ENSMUSG00000094497, Tmeff2, ENSMUSG00000101702,
Gm28177, Mfsd6, ENSMUSG00000100202, Gm29017, Gm13754, Spag16, Mreg, Tns1, Gpbar1, Cnot9, Usp37, Glb1l, Stk16, Gm15179, Gm28386, Gm29125, ENSMUSG00000065055, Mff, ENSMUSG00000097564, Gm36999, ENSMUSG00000113846, Mir6353, Dner, Mir5126, Slc16a14,
9930111H07Rik, 2810459M11Rik, Dis3l2, Gm37017, Ecel1, Chrng, Gigyf2, Ugt1a6a, Gm15371, Hjurp, Gm29336, Mlph, Klhl30, Gm28086, Sned1, Gal3st2c, Gm53038, Tnfrsf11a, Gm20753, Inhbb, En1, Ddx18, Gm37772, Gm37510, Gm23370,
ENSMUSG00000106489, Zp3r, Pfkfb2, Gm28857, Il24, Eif2d, Cdk18, Gm29629, ENSMUSG00000101102, Adora1, Elf3, Gm37759, Gm26781, Nr5a2, Cfh, Kcnt2, Niban1, Gm38238, Lamc2, Shcbp1l, Rgs8, Mir199a-2, Dnm3os, ENSMUSG00000092188, F5,
Gm16548, Gm32569, ENSMUSG00000087886, ENSMUSG00000095752, Rxrg, Nos1ap, Dusp12, Gm26620, Mpz, Sdhc, B4galt3, Gm7871, Or10x1, Gm37306, Stum, Gm17967, Slc30a10, Gm2061, Tgfb2, Gm29491, Spata17, Esrrg, Kcnk2, ENSMUSG00000104507, Cenpf,
Prox1, Prox1os, Gm37691, Gm3318, Syne1, Myct1, Oprm1, Gm47710, ENSMUSG00000091367, Tnfaip3, Olig3, Pex7, Gm48189, Moxd1, Ccn2, Enpp1, Med23, Gm9767, Rspo3, Hs3st5, Gm31378, ENSMUSG00000090708, ENSMUSG00000111293, Sobp, 9030612E09Rik,
Dcbld1, Asf1a, Pkib, Duxf3, Pldi, Adamts14, Nodal, Slc25a16, Dna2, Atoh7, Zfp365, 4930545H06Rik, Lrrc75b, Gm26402, Mmp11, Col6a1, ENSMUSG00000112641, Syde1, ENSMUSG00000112021, Shc2, Gm47163, Madcam1, Hcn2, Polrmt, Gm17134,
Grin3b, Efna2, Adamtsl5, Izumo4, ENSMUSG00000083808, ENSMUSG00000090230, Tle5, Gm4799, Polr3b, ENSMUSG00000097309, Anks1b, Ndufa12, Cep83, Cep83os, ENSMUSG00000112316, ENSMUSG00000096486, ENSMUSG00000112354, Poc1b, Gm48884, ENSMUSG00000112082, Lin7a, Zdhhc17, Kcnc2, Tspan8, Gm47899,
Ifng, Gm49751, Gm38403, Gm47480, Msrb3, ENSMUSG00000086522, Gm50454, Kics2, Srgap1, Tafa2, Gm9111, Gm30539, Avil, Marchf9, Slc26a10, F420014N23Rik, Gm47200, Gli1, Nab2, Gm12592, Rnf185, 8430429K09Rik, Gm11951, Emid1, Pgam2,
Nacad, Zpbp, Grb10, Egfr, Spred2, ENSMUSG00000083792, Zrsr1, ENSMUSG00000085665, Gm24398, Vrk2, ENSMUSG00000068314, Ccdc85a, Gpr75, Bod1, Snrnp25, Rhbdf1, Spdl1, ENSMUSG00000080749, Adra1b, Gm12153, Il12b, Ebf1, Gm37312, Cdk2ap1rt, Or2y1c,
Gfpt2, Mrnip, Zfp354c, Grm6, Zfp454, Col23a1, Gm39822, Fstl4, Sowaha, ENSMUSG00000054450, Pdlim4, Gm12223, Acsl6, Gpx3, Ccdc69, Sparc, Glra1, Gm24253, ENSMUSG00000084169, Gm12243, Faxdc2, Gm12246, Sh3bp5l, Wnt3a, Flcn,
ENSMUSG00000087249, Cops3, Tom1l2, Drc3, B9d1, ENSMUSG00000060808, Epn2, ENSMUSG00000085532, Hs3st3a1, Shisa6, Usp43, Stx8, Cfap52, Gm12305, Pik3r5, Arhgef15, Rangrf, Fxr2, Senp3, Tnfsf13, Gabarap, Asgr2, Gm12311, Bcl6b, Mir195a,
Mir497b, Mir497, Alox12, Med11, Cxcl16, Zmynd15, Gltpd2, Pld2, ENSMUSG00000072768, Mink1, ENSMUSG00000076232, ENSMUSG00000082983, Wscd1, Ube2g1, Itgae, Rap1gap2, 1700016P03Rik, Rilp, Scarf1, Doc2b, Cpd, Ssh2, Ankrd13b, Sez6, Dhrs13,
Dhrs13os, Mir7653, Proca1, Slc46a1, D11Bhm181e, Gm11199, Rab11fip4, Crlf3, Atad5, Ccl2, Ccl8, Cct6b, Zfp830, Rad51d, Nle1, Slfn2, Ccl6, ENSMUSG00000083664, Hnf1b, Lhx1os, Gm11439, Brip1, Brip1os, Ints2, Dhx40,
ENSMUSG00000084796, Dynll2, Pctp, Abcc3, Gm11534, B4galnt2, Hoxb9, Hoxb7, Hoxb5, Hoxb4, Copz2, Mir152, ENSMUSG00000087117, Gm11532, Spmap1, Gm11630, Gm11629, Psmd3, Wipf2, Krtap4-25, Krt19, Kat2a, Cntnap1, ENSMUSG00000065820, Tmem101,
G6pc3, Gpatch8, Mir6931, Plcd3, Acbd4, Spata32, ENSMUSG00000085733, Tlk2, ENSMUSG00000099681, Ftsj3, Psmc5, Mir6932, Cacng1, 1700012B07Rik, 4732490B19Rik, Sdk2, Rpl38, Ttyh2, Cd300a, Trim47, Exoc7, Cygb, Prcd, Mgat5b, Gm11729,
Syngr2, Gm20708, Tha1, Cbx4, Rnf213, Rptor, Dcxr, Sectm1b, Uts2r, Cybc1, Narf, Mir7236, Tbcd, Dnmt3aos, Gm48898, Matn3, ENSMUSG00000097627, Ddx1, Trib2, ENSMUSG00000097580, Ntsr2, Greb1, Nol10, ENSMUSG00000114024, ENSMUSG00000113570,
Gm48667, Gm19196, Sox11, Gm25408, Gm25913, Pik3cg, Twist1, Meox2, Immp2l, Gm47376, Nova1, Gm43517, Nubpl, Slc25a21, Ttc6, Gm2649, ENSMUSG00000112950, Tomm20l, Gm47556, Rtn1, Lrrc9, Gm26709, Gm38170, Mnat1, Syt16,
Akap5, Sptb, Zfyve26, Gm47767, Slc10a1, Adam21, Gm49749, Acot4, Gm40474, Vrtn, Syndig1l, Esrrb, Nrxn3, ENSMUSG00000086689, Ttc8, Gm47109, Nrde2, Rps6ka5, Slc24a4, Btbd7, Gm47648, Tunar, D430019H16Rik, Mir3071, Mir136,
3110009F21Rik, Gm19605, Zfp839, Ckb, ENSMUSG00000103898, Clba1, Nudt14, Tmem121, Ighv14-3, Ighv8-3, Ighv1-49, ENSMUSG00000094087, Ighv1-62-2, Ighv1-62-3, ENSMUSG00000095170, ENSMUSG00000091087, ENSMUSG00000105123, ENSMUSG00000105757, Vipr2, Dync2i1, Macc1, ENSMUSG00000096107, Gm48838, ENSMUSG00000113259, Gm47507,
Ero1b, Gm32526, B230303A05Rik, Inhba, Gm48776, Amph, Gm18131, H2ac14-ps, ENSMUSG00000105238, H2bc14, H1f5, C230035I16Rik, ENSMUSG00000113440, H2bc3, H1f1, Scgn, D130043K22Rik, Irf4, Gm11376, A530084C06Rik, ENSMUSG00000098266, Gm6129, ENSMUSG00000100760, Snrnp48, Gm9979,
ENSMUSG00000112983, ENSMUSG00000113553, ENSMUSG00000113987, Gm24620, Msx2, Simc1, Gprin1, Fgfr4, Rab24, Prr7, Dbn1, Gm28760, Slc25a48, Smad5, ENSMUSG00000098328, ENSMUSG00000098614, ENSMUSG00000098732, Spock1, Qng1, ENSMUSG00000114452, ENSMUSG00000096098, Fbp1, Zfp458, Zfp457, Zfp273,
ENSMUSG00000113121, Ice1, Irx2, ENSMUSG00000093587, Gm46430, Slf1, 2210408I21Rik, Nr2f1os, Gm48155, Gm29540, Acot12, 4833422C13Rik, Rasgrf2, Ankrd34b, ENSMUSG00000090907, Zfyve16, ENSMUSG00000093106, Gm48712, Sv2c, ENSMUSG00000100475, Ankra2, Utp15, Gm29501, Ccnb1, 4933416M06Rik,
Lrrc70, Elovl7, Rps3a3, Gm15286, Map3k1, Paip1, Fam107a, Gm47743, Lrrc3b, B230110C06Rik, ENSMUSG00000114875, ENSMUSG00000114352, Gm37590, Gm47601, Kcnma1, 4930519K11Rik, Dlg5, Slmap, Hesx1, Gm48004, Gm18760, Cacna1d, Dcp1a, Glt8d1, Spcs1,
Nt5dc2, Drgx, Vstm4, Grid1, Cdhr1, Mir378c, Wdhd1, Socs4, Gm49150, Atg14, Gm6498, Parp2, Rpph1, Rnase10, Sall2, Or4e5, Trav2, Trav6-1, Gm42988, Trav12-1, Trav13-2, Trav13-4-dv7, ENSMUSG00000105090, Trav13-5, Trdv3,
Traj49, Slc7a7, ENSMUSG00000100162, Thtpa, Dhrs4, Carmil3, Psme1, Sdr39u1, Mcpt2, ENSMUSG00000114820, Shisa2, Gm19716, ENSMUSG00000021983, 4930563I02Rik, Mipep, Mipepos, ENSMUSG00000115531, Ephx2, Mir6539, Nefl, Nefm, Nkx3-1, Bmp1, Reep4, Fhip2b,
Gm4606, Htr2a, Ccdc122, Lacc1, Klf12, Tbc1d4, Scel, Obi1, 9330188P03Rik, Slitrk5, Gm16835, Gm49236, Nalcn, ENSMUSG00000114998, Gm16311, Cdh6, ENSMUSG00000115161, Sdc2, Gm41290, Nipal2, Fbxo43, ENSMUSG00000115715, ENSMUSG00000115537, Gm49090, Tmem74,
Sybu, Ext1, ENSMUSG00000115477, Has2os, Gm23475, Mtss1, Gm36617, ENSMUSG00000115752, Kcnq3, Tmem71, Tg, Ccn4, Kcnk9, Adgrb1, ENSMUSG00000093340, Ly6d, 9030619P08Rik, Rhpn1, Gfus, Eppk1, Gm17271, Kctd17, Gm49490, Cdc42ep1, Syngr1,
Tab1, Gm49512, Tob2, ENSMUSG00000075511, Bik, Scube1, ENSMUSG00000116409, AU022754, Mirlet7b, Mirlet7c-2, Ttc38, Brd1, Panx2, Tubgcp6, Sbf1, Slc2a13, ENSMUSG00000087965, ENSMUSG00000097068, Pdzrn4, Nell2, Gm49169, 4833422M21Rik, Gm41392, Amigo2, Rapgef3,
Ccdc184, Adcy6, Rnd1, Prph, Aqp6, Gm49494, Gm49474, Letmd1, ENSMUSG00000097827, Tmdd1, Hoxc12, Itga5, Gm37322, ENSMUSG00000095834, ENSMUSG00000084304, Gm41414, Tekt5, Ciita, ENSMUSG00000080790, Snx29, ENSMUSG00000085732, Shisa9, Gm15868, Gm49517, Snap29,
Pi4ka, Slc7a4, Gsc2, Cldn5, 2510002D24Rik, Gm28539, Gm15799, A930003A15Rik, ENSMUSG00000099233, Gm49598, Chrd, Gm49750, Igf2bp2, P3h2, 4632428C04Rik, 9030404E10Rik, Gm49645, ENSMUSG00000116793, Wdr53, Fbxo45, Tnk2os, ENSMUSG00000116916, E130310I04Rik, Ildr1, Stxbp5l,
Ndufb4, ENSMUSG00000084602, Gpr156, Zdhhc23, Abhd10, Trat1, Bbx, ENSMUSG00000104456, Ftdc1, Gm25986, E330011O21Rik, Ncam2, Gm7860, Clic6, Cbr1, ENSMUSG00000097768, Gm48978, Dscam, Ripk4, Prdm15, Rsph3b, Gm49719, Rnaset2b, Gm49721, Rsph3a,
Gm1604a, Rnaset2a, Gm49673, Prkn, Pacrg, Gm24794, Gm49959, Phf10, BC002059, Gm5165, Lix1, Zfp53, Gm50433, Zfp52, 9330136K24Rik, Zfp213, Pkmyt1, Flywch1, Gm16275, Kctd5, Zfp598, Igfals, Tsr3, Gnptg, ENSMUSG00000117577,
Sox8, Cerox1, Fbxl16, Prr35, D630044L22Rik, Mrpl28, Rgs11, Grm4, Pacsin1, Brpf3, Gm49864, Cdkn1a, Cpne5, Gm36199, Mdga1, Zfand3, Gm50019, Tuba-rs1, Slc37a1, ENSMUSG00000088406, A530088E08Rik, Cyp4f16, Zfp81, Zfp101, Marchf2,
Angptl4, Gm50336, Atf6b, Vwa7, Ly6g6e, Prrc2a, Gm17705, Mir6973a, H2-Q2, H2-Q5, H2-Q7, H2-Q10, Vars2, H2-T27, 2410017I17Rik, H2-T7, H2-T5, Gm20478, Rpp21, Or2i1, Pla2g7, Gm17080, Slc29a1, Rsph9, Polr1c,
Yipf3, Slc22a7, Cul9, Mir6976, Gnmt, Ptcra, Trerf1, ENSMUSG00000096361, AI661453, Cimip3, Gm15556, Tspo2, Shd, Fsd1, Plin5, Rpl36, Crb3, 4930583I09Rik, Gm49944, ENSMUSG00000117053, Dlgap1, Emilin2, Wdr43, ENSMUSG00000117637, Togaram2,
Alk, Nlrc4, Ttc27, Cyp1b1, Arhgef33, Tmem178, Gm49967, Stpg4, ENSMUSG00000117361, Epcam, Jcad, Gm50065, Snrpd1, Mib1, Cabyr, Psma8, A830021F12Rik, Cdh2, Dsc2, Nol4, Zfp35, Lims2, Sil1, Gm50149, Prob1,
Cxxc5, ENSMUSG00000118358, Dnd1, Hars1, Hars2, Fchsd1, Arhgap26, Gm15334, Gm15336, Gm50396, Tcerg1, Lox, Fbn2, Arsi, Camk2a, Mir378a, Gm26972, Onecut2, Atp8b1, ENSMUSG00000114210, Gm50118, Cfap53, Myo5b, Rpl17, Gm23301,
Snord58b, Gm20544, Ier3ip1, ENSMUSG00000117732, Setbp1, Sall3, Gm27239, ENSMUSG00000088143, Gm31265, Tshz1, Neto1, Dok6, Mrpl21, Ighmbp2, Aldh3b2, Rps6kb2, ENSMUSG00000097233, LOC132660285, Tmem151a, Yif1a, Cst6, Ehbp1l1, Fam89b, Tm7sf2, Gm17227,
Lbhd1, Gm49403, Gm50343, ENSMUSG00000118330, Lrrc10b, Gm336, Osbp, Gm37997, Mir496b, ENSMUSG00000118126, Prune2, Gm50276, Trpm3, Gm22144, Apba1, Dmrt3, Vldlr, Gldc, ENSMUSG00000114443, Minpp1, Gm54639, Gm26902, Gm47735, Cyp26a1, Ffar4,
Rbp4, Pde6c, Plce1, Blnk, Pik3ap1, Slit1, Ankrd2, Sfrp5, ENSMUSG00000092250, Mir5114, Gm50334, ENSMUSG00000117796, Pax2, Slf2, Sema4g, Lbx1, Ldb1, Pprc1, 4833438C02Rik, Cuedc2, Adra2a, ENSMUSG00000117871, Vax1, Zfp950, Gm4242,
Acbd7, Meig1, Mcm10, Dhtkd1, A230108P19Rik, Celf2, Gata3, Prkcq, Gm37766, ENSMUSG00000102196, C1ql3, Gm13344, Gm13377, Dph7, Nrarp, Gm38287, Rnf208, Card9, Mir126a, Mir126b, Adamts13, Dbh, Ppp1r26, ENSMUSG00000048316, Slc27a4,
Zdhhc12, Dolpp1, Ier5l, Fibcd1, ENSMUSG00000050592, Mir3154, Mir199b, Naif1, Gm37169, Ttc16, Ptrh1, ENSMUSG00000085397, Snora65, Angptl2, Gm13537, Psmd5, Ggta1, Ttll11, Morn5, Ndufa8, Pdcl, Olfml2a, Zeb2os, Kif5c, Rprm,
Cd302, Pla2r1, Gm13593, Lrp2, Tlk1, Rapgef4, Sp3, Chrna1, Chn1, Hoxd1, Plekha3, Ccdc141, Zfp385b, Frzb, Zfp804a, Ssrp1, Or4c35, Or4c3, Agbl2, ENSMUSG00000086980, Syt13, 4631405J19Rik, Trp53i11, Alx4, Gm13889,
Commd9, Gm13869, Cd59b, Depdc7, Them7, Elp4, Immp1l, Mpped2, Ryr3, Fam98b, Gm36979, Thbs1, Bub1b, Ccdc9b, Dnajc17, Zfyve19, Cdan1, Gm22953, ENSMUSG00000081967, Slc28a2b, Slc30a4, Sqor, Slc24a5, Eid1, Anapc1,
Fbln7, Sirpa, Stk35, Gm28196, Ebf4, ENSMUSG00000086831, Chgb, Gm36967, Snap25, Bfsp1, Zfp133-ps, Rbbp9, ENSMUSG00000092758, Gm38221, Gm14128, Apmap, Vsx1, ENSMUSG00000082341, Srxn1, Mcts2, Itch, Eif6, Gm16098, Gm14169, Tgif2,
ENSMUSG00000084113, Tgm2, Gm25129, Slc32a1, Gm14204, Gm14205, Gm25561, Chd6, Gm45447, Gm14254, Kcnk15, Rims4, ENSMUSG00000086179, Wfdc2, Ocstamp, Slc2a10, Gm28163, ENSMUSG00000085274, ENSMUSG00000085618, ENSMUSG00000088926, Gm14267, Kcng1, Gm22704, Atp9a, Gm14261,
Tshz2, Gm14271, Bmp7, Pmepa1os, Ctsz, Gm14403, Cdh4, Hrh3, Gata5, ENSMUSG00000087550, Kcnq2, Stmn3, Rtel1, Lime1, Zbtb46, Gm17308, Impa1, Snx16, Dnajc5b, Gm37537, Gm15462, Sox2, Qrfpr, Smim43, ENSMUSG00000083388,
Trpc3, Fgf2, ENSMUSG00000104166, Gm37675, ENSMUSG00000102808, ENSMUSG00000085174, Frem2, Gm42607, Gm26850, Lxn, Rarres1, Gria2, Glrb, Rbm46, Gm26771, Sh3d19, Prss48, Mab21l2, Etv3, Ntrk1, Nes, ENSMUSG00000092876, Mir3093, Mir9-1, Bglap3,
Bglap2, Mir1905, Rxfp4, ENSMUSG00000104333, Efna1, Gm53012, Crtc2, Ilf2, Gm15264, Gm128, Gm37500, Gm4349, Hmgb1-ps5, Mir7014, Ca14, Sv2a, ENSMUSG00000097041, Rbm8a, 6330549D23Rik, Pdzk1, Chd1l, Gm43075, Tbx15, ENSMUSG00000106227, Cd2,
Gm42939, Gm43134, Gm25199, I830077J02Rik, A630076J17Rik, Gm12499, Gstm4, Sass6, Trmt13, Plppr4, ENSMUSG00000057359, Mir760, ENSMUSG00000105057, Gm43006, Alpk1, Gm43522, Gm43351, Tet2, Gm42567, Gm43691, ENSMUSG00000105396, Clca4b, ENSMUSG00000106361, Ddah1, Lpar3,
Gm25056, ENSMUSG00000105698, Fubp1, Ak5, ENSMUSG00000106024, Msh4, Slc44a5, Erich3, Gm24337, Rps18-ps2, Clvs1, Gem, Slc26a7, Gm11837, Mmp16, Wwp1, Faxc, Zfp292, Ndufb6, ENSMUSG00000095871, Spink4, Aqp7, Enho, Gm12406, Unc13b,
Spaar, ENSMUSG00000088892, Msantd3, Zfp189, Mrpl50, 4930522O17Rik, Mexis, Frrs1l, ENSMUSG00000083979, E130308A19Rik, Inip, Prpf4, Cdc26, Wdr31, ENSMUSG00000086139, Orm3, Atp6v1g1, Gm11216, Ptprd, Mpdz, Sh3gl2, Plin2, Rps6, Slc24a2, ENSMUSG00000084939,
Kank4, ENSMUSG00000092763, Raver2, Gm12801, Insl5, Dab1, Pcsk9, Gm12802, Czib, Gpx7, Ttc39a, Ttc39aos1, Rnf11, Slc5a9, Trabd2b, ENSMUSG00000085323, Foxe3, Dmbx1, ENSMUSG00000086417, ENSMUSG00000086890, Best4-ps, ENSMUSG00000070834, Ptprf, Cdc20, Kcnq4,
Zmpste24, Gm55994, Gm12915, 1700125G02Rik, Col8a2, 5730409E04Rik, Gm25604, Gm12958, Hpca, Fndc5, ENSMUSG00000087575, Marcksl1, Iqcc, Spocd1, Fabp3, ENSMUSG00000073752, Nkain1, Sdc3, Snora73b, ENSMUSG00000049410, Ubxn11, Cnksr1, Nipal3, ENSMUSG00000088179, Tcea3,
Gm37583, C1qa, Epha8, Rap1gapos, Cda, AB041806, ENSMUSG00000110296, Padi1, Fam131c, Efhd2, 4930455G09Rik, Vps13d, Mtor, Angptl7, Pgd, Tmem201, Gm53001, Ttc34, ENSMUSG00000082429, Gm25982, Gm37090, Samd11, Steap2, Hgf, ENSMUSG00000088359,
Rint1, Nos3, Gbx1, Wdr86, ENSMUSG00000090671, Dpp6, Gm43433, Mnx1, Slc5a6, Atraid, Gm9924, Ucn, Slc4a1ap, Supt7l, ENSMUSG00000106896, Letm1, Gm42851, Nat8l, Gm43457, Gm42867, Lrpap1, Gm26647, Evc, Otop1, Wdr1,
Gm7854, Cc2d2a, Adgra3, Gm42460, Sod3, Sepsecs, Sel1l3, Tbc1d19, Arap2, ENSMUSG00000083435, C030018K13Rik, ENSMUSG00000107050, ENSMUSG00000106768, 9130230L23Rik, Gm43323, Gm43790, ENSMUSG00000106706, Uchl1, Uchl1os, ENSMUSG00000106925, Gnpda2, Atp10d, Corin, Slc10a4, Zar1-ps,
Gm42571, Ociad2, Kit, Kdr, Nmu, Gm7494, ENSMUSG00000072852, Srp72, Cenpc1, Mkrn1-ps1, Areg, ENSMUSG00000107337, ENSMUSG00000096726, Ccdc158, Fras1, ENSMUSG00000087786, Plac8, Gm43302, Gbp6, ENSMUSG00000106438, Gm22557, Gm26692, ENSMUSG00000105421, Slc49a3, Zfp1007,
Plcxd1, Mn1, Gm42489, Grk3, Tmem119, Acacb, Git2, Oasl1, Gm13822, Cabp1, Rnf10, Mir7029, Gm13838, Suds3, ENSMUSG00000086047, ENSMUSG00000106825, Gm42930, Adam1b, ENSMUSG00000104999, Gm43571, Pheta1, Gm38102, Gm42907, Il31, Vps33a,
Zcchc8, Gm37939, Gm43661, Rilpl1, Gm43034, Gm32585, Gm43752, Fzd10os, Fzd10, Mmp17, Crcp, Galnt17, Auts2, Mir3965, Gtf2ird1, Gm42882, Mettl27, Stx1a, Trim50, Tmem120a, Ift22, Zcwpw1, Gm43495, 6330418K02Rik, Gm38232,
Foxl3, 6330403L08Rik, ENSMUSG00000095016, Lfng, Gm43703, Brat1, Amz1, ENSMUSG00000093344, Sdk1, ENSMUSG00000084934, Slc29a4, Zfp853, Gm43397, Usp42, Lmtk2, Pdap1, Bud31, Atp5mf, Slc46a3, 2210417A02Rik, Gm15408, Gm42787, Gm43598, ENSMUSG00000107387, Gm42642,
Gm37883, Sgce, Phf14, Gm4876, Cav2, Met, ENSMUSG00000098525, Cttnbp2, Gpr37, LOC118567373, Gm17172, Flnc, Gm13717, ENSMUSG00000087846, Zc3hc1, 1700012C14Rik, Mest, ENSMUSG00000099073, Gm44296, Klf14, Mkln1, Mkln1os, Podxl, Exoc4, Slc23a4,
Ptn, Dgki, D630045J12Rik, Zc3hav1, Tmem178b, Trbv12-1, Trbv13-3, Trbv15, Trbv16, ENSMUSG00000076479, Trbd2, Gstk1, Tcaf1, Ezh2, Gm53041, AI854703, Gpnmb, Mir6371, Gm6559, Gm15050, Hoxa7, Hoxa13, Chn2, ENSMUSG00000087670, 9130019P16Rik,
Fkbp14, Mturn, Gm28402, Adcyap1r1, Fkbp9, Gm25726, BB365896, Gm45060, Grid2, Atoh1, Tnip3, Gm42889, Gm43906, Thnsl2, Ggcx, ENSMUSG00000107610, Gm26640, Pcgf1, Mrpl53, ENSMUSG00000087578, Vax2os, ENSMUSG00000107926, Gm28719, Gm44414, Cfap92,
Efcc1, Gm44210, Gp9, Kbtbd12, Gm44207, Prickle2, Uba3, Frmd4b, Prok2, Gm26748, Gm44045, Gm23234, ENSMUSG00000084157, Gm43953, Pdzrn3, Cntn4, Gm15631, Ttll3, Cidec, Sec13, Atp2b2, Cand2, Ankrd26, Hdhd5, ENSMUSG00000108125,
Clec4a1, C1rl, Mlf2, Acrbp, 4930557K07Rik, Akap3, Gm42811, Tspan11, Gm44182, Gm18688, ENSMUSG00000108196, Fam234b, Plbd1, ENSMUSG00000107850, H2aj, Plekha5, Gm11077, ENSMUSG00000072677, Sox5os3, ENSMUSG00000087852, Sspn, ENSMUSG00000085414, 9430041J12Rik, Ncr1, Rdh13,
Syt5, Hspbp1, Kmt5c, Rpl28, Isoc2a, Epn1, Zfp551, Zfp128, 1810019N24Rik, Vmn1r87, Lig1, Zswim9, Gm44589, Hif3a, Irf2bp1, Eml2, ENSMUSG00000108854, Pvr, ENSMUSG00000090075, Zfp235, Zfp94, Irgc, Zfp428, Gm53033, Tmsb10b,
Arhgef1, Zfp574, Erf, Megf8, B3gnt8, Tmem91, Tgfb1, Gm44641, Pld3, Timm50, Rinl, ENSMUSG00000109307, Gm26604, 2200002D01Rik, Sipa1l3, Zfp30, Zfp940, Gm26554, Arhgap33, Ffar2, ENSMUSG00000097750, Pdcd2l, ENSMUSG00000108737, ENSMUSG00000086631, Slc7a10,
Lrp3, Zfp536, Gm30684, Zfp939, ENSMUSG00000046372, Gm33989, AW146154, Gm20449, ENSMUSG00000108783, Klk1b22, Spib, Myh14, Vrk3, Zfp473, Cpt1c, Mir7055, Gm45619, Gm45808, Kdelr1, ENSMUSG00000109962, Kcnc1, Prmt3, Nipa1, Gabrb3, Otud7a,
4930554H23Rik, Trpm1, Pcsk6, Gm20684, Aldh1a3, Gm44669, Pgpep1l, Nr2f2, ENSMUSG00000109021, Gm44688, ENSMUSG00000108427, Fam174b, ENSMUSG00000091890, St8sia2, Sv2b, 1500012K07Rik, AU020206, ENSMUSG00000059146, Abhd2, ENSMUSG00000108387, Mir9-3hg, Gm15880, Alpk3, Btbd1, Stard5,
Gm16638, Gm44826, Arnt2, Fah, Ctsc, Gm44704, Me3, ENSMUSG00000092071, ENSMUSG00000054061, Gm15413, Myo7a, ENSMUSG00000109149, Wnt11, Gm23479, Mogat2, Gm18943, Klhl35, Chrdl2, Pgm2l1, Coa4, Atg16l2, ENSMUSG00000110301, ENSMUSG00000073985, Anapc15, Gm57190,
Or52k2, Trim34a, Gm45885, Ric3, Nrip3, Gm21123, Ampd3, ENSMUSG00000109808, Usp47, Spon1, Itpripl2, ENSMUSG00000108979, ENSMUSG00000109404, E130201H02Rik, Gm15774, Lcmt1, 1700123J17Rik, Mvp, ENSMUSG00000108617, Zfp553, Itgal, Zfp689, B130055M24Rik, Zfp629, Hsd3b7,
Stx4a, ENSMUSG00000108437, Tgfb1i1, ENSMUSG00000096557, Gm44647, Gm16764, Abraxas2, Foxi2, Jakmip3, Adgra1, Caly, Or6ae1, Or6f2, Or6b13, Scart1, Ifitm2, Gm45717, Ifitm6, Mir210, Irf7, ENSMUSG00000109592, Gm47762, ENSMUSG00000090455, Krtap5-1, Kcnq1,
Gm44732, Mrgpre, Stxbp2, Fcor, Gm39121, Gm6410, ENSMUSG00000108941, Arglu1, Mir7654, Irs2, Naxd, Gm45560, ENSMUSG00000086770, Grtp1, ENSMUSG00000099338, Cfap97d2, Cdc16, Cln8, Kbtbd11, ENSMUSG00000098322, Gm45453, Ikbkb, Gm15816, ENSMUSG00000088736, ENSMUSG00000110127,
Adgra2, ENSMUSG00000097262, Unc5d, Dusp26, Ubxn8, Rbpms, Dusp4, ENSMUSG00000085672, Fat1, ENSMUSG00000110409, Cenpu, Tenm3, Wdr17, Hpgd, Hmgb2, Tll1, Tma16, Nat3, ENSMUSG00000104757, Sh2d4a, 1700125H03Rik, Atp6v1b2, Slc18a1, Gm25661, ENSMUSG00000111594,
Gm25906, Borcs8, Mvb12a, Niban3, Hmox1, Tmem184c, Zfp827, Il15, Tbc1d9, ENSMUSG00000074228, Gm18001, Podnl1, Gm37352, N4bp1, ENSMUSG00000098434, Gm45427, Irx3, Gm30606, Mt2, Gm15889, Ccl17, Adgrg3, Agrp, Gm5914, Gfod2,
Dpep2nb, Dus2, Ddx28, ENSMUSG00000054069, Cdh3, Mtss2, St3gal2, Vat1l, ENSMUSG00000090217, Zdhhc7, A130014A01Rik, Gm26971, Gm26537, Irf8, Foxl1, ENSMUSG00000097783, Map1lc3b, Zcchc14, Gm27030, ENSMUSG00000093124, Gm26497, A530010L16Rik, Cdh15, Spire2, Drc4,
ENSMUSG00000089745, Trim67, Map3k21, Slc35f3, Pard3, Yap1, Gm45494, ENSMUSG00000074508, Gm25791, Gm24455, Gm24299, ENSMUSG00000106649, Fbxl12os, Gm48069, Gm50491, Icam1, Gm26592, Epor, Zfp810, Matcap2, Gm31871, ENSMUSG00000066771, Ccdc15, Panx3, Zfp202,
ENSMUSG00000097205, ENSMUSG00000111726, D630033O11Rik, A030010E16Rik, Drc12, Vps11, Gm47596, Scn2b, Dscaml1, 4833428L15Rik, ENSMUSG00000110997, Bace1, Fdxacb1, Cfap68, Gm25558, Zc3h12c, AI593442, ENSMUSG00000032048, Crabp1, Lingo1, ENSMUSG00000074284, Commd4, Fam219b, ENSMUSG00000097445, Hcn4,
Bbs4, Gm49334, 4933433G08Rik, Gm34424, Paqr5, Cln6, Skor1, Smad3, Lctl, Rbpms2, Gm55596, Dapk2, Gm22145, Gm47110, M5C1000I18Rik, C2cd4a, Aldh1a2, Cgnl1, Gm37663, Gm27255, Gm44503, Dnaaf4, Gm37710, Rsl24d1, ENSMUSG00000111545,
Gm34829, ENSMUSG00000087052, Me1, A330041J22Rik, Ripply2, Mrap2, Tbx18, 9330159M07Rik, Gm26611, Minar1, Gm47410, Gm29608, Zic4, Mrps22, Mras, Ppp2r3a, Ephb1, Gm47416, Ackr4, Gm37563, Pik3r4, Pcbp4, Naa80, Slc38a3, Gm37401,
Mir425, Gm38163, Uqcrc1, Gm42638, Nradd, Mir8107, Gm35715, Ccrl2, Dclk3, Stac, 2900079G21Rik, 4930520O04Rik, Trim71, Rbms3, ENSMUSG00000097240, Ccr8, Ctnnb1, Cck, Ccdc13, Gm47111, Gask1a, Pomgnt2, ENSMUSG00000111873, 9530059O14Rik, Gm35549,
Limd1, Slc6a20a, Gm17200, Shroom4, Flicr, Ppp1r3f, Pim2, Tspan7, Maoa, Rp2, ENSMUSG00000092838, Zfp300, Upf3b, Gm37564, Gpc3, Pabir2, Rtl8c, Smim10l2a, Gm2155, Zic3, Fgf13, Aff2, Gm14705, Xlr4a, Atp2b3,
Gdi1, Fam50a, Klhl15, Maged1, Amer1, Mir223hg, Ar, Igbp1, ENSMUSG00000085314, Gm14902, Taf1, Ogt, ENSMUSG00000081004, Uprt, Magt1, Rtl3, Dach2, Cldn34c1, Btk, Gla, Hnrnph2, Armcx3, Mir7093, Bex3, Pwwp3b,
Rnf128, Mid2, Trpc5, Rtl4, Tro, Gnl3l, Gm24460, Iqsec2, Gm7158, Usp51, Klhl34, Cnksr2, Scml2, Nhs, Zrsr2, Tlr7, Xkr4, ENSMUSG00000098104, Gm19026, Sntg1, Adhfe1, Vcpip1, Gm39590, Arfgef1, A830018L16Rik,
Stau2, Lincmd1, Mir206, Tmem14a, Gm7094, ENSMUSG00000099343, Col19a1, Gm10222, Gm28439, Gm28437, Gm28438, Spata31e2, Bend6, Gm23792, ENSMUSG00000100280, Plekhb2, ENSMUSG00000102762, Zap70, Gm37707, Gm16894, Gm37347, Pou3f3, Gm29610, Gm28320, Akap19,
4930444A19Rik, ENSMUSG00000104310, Maip1, Tyw5, Capstert, Gm37977, Gm18829, 1700039I01Rik, ENSMUSG00000086836, ENSMUSG00000100437, Map2, Unc80, Acadl, Erbb4, ENSMUSG00000101387, Gm29114, Marchf4, Rufy4, Mir1928, ENSMUSG00000093155, Rnf25, Stk36, Cryba2, A630095N17Rik, Gm5257
